Organism: Homo sapiens
Source: Harmonizome dataset GeneRIF Biological Term Annotations
Set type: biological term
Association: gene-biological term associations from literature-supported statements describing functions of genes
Measurement: association by literature curation

Genes (334):
PTGES GDF15 GARS1 PREPL IRF3 SLC16A1 TXN COL1A1 EGFR CCL25 BCO2 H2AX NCOA4 AXIN1 DEFB103A SERPINF1 HSP90B1 EPO DEFB132 PLA2G4A RAB11A SMURF1 BMP7 EPB41 CASP3
HINT1 CXCL11 POLA1 DEFA1B MUC1 CASP9 EGLN2 AICDA PIK3C3 UMOD CFP COMT SNCA TAB2 UBE2L3 IFNG DEFA3 CPS1 KEAP1 NFKB1 MED21 FH RPLP0 SERPINA1 SLC10A2
FEN1 HBB CDC42 PDE4A OLFM4 DEFA1 CPB2 RHOF NEIL1 AFP INPPL1 NME1 DEFB104A ADD1 TLR2 APC2 ITGA3 JUN POLK HSPA5 RHOG PIK3CG IL23A METAP2 PDSS2
ELAVL1 EVL SDCBP S100A6 ILK TRADD POLN FTSJ1 MLH1 DUT PTEN BMPR2 MUC7 UPK3A METAP1 BMPR1A DEFA5 LY96 ATP5F1B PRKCZ CCL8 SFTPD BAIAP2 FN1 RIGI
FBXO44 CD55 CPA3 ACTN2 KRT18 CCL2 TOB1 CCL21 CCL20 WRN IL6 CYP2C19 GPATCH1 UNG DEFB114 C4A HVCN1 MT2A DEFB106A CEACAM6 POLB IL10 PLG CTNNB1 CCND1
SPTA1 AS3MT CXCL13 STAT1 TNFSF10 SLC7A5 PRKN NCK1 CBS SRC RHOC ABCB1 BCL2L1 MUTYH CXCL12 CXCL10 SFRP1 PTGS2 SOCS3 DHFR LTF TREM1 CASP7 CXCL2 SLC37A4
RAD51 SLC9A1 CHRNA7 CNOT7 SYK APEX2 STXBP2 GALP THTPA ERBB2 SYT16 IL18 USP15 XDH S100A4 TLR5 DEFB126 MPO CD14 ANXA2 WNT1 ATP7B CD2AP ADAR MIR30C1
GSTP1 DEFB105B S100A13 RLN2 CD48 DMC1 MUC3A CALCA MUC17 OGG1 UGCG MIR130A CD47 NAGS BSPH1 CST11 TRG RHEB RND3 CFTR SHH DOCK4 TP53 APP XCL1
G3BP1 TLR4 CFH CXCL3 CSNK2B CD276 CSNK2A2 G6PD S100A7A CCL17 S100B BTRC APIP CDH1 UBA6 UBA1 F3 MUC4 RPS3 GNLY TMBIM6 MMP10 DEFB4A NEXN DEFB105A
AZU1 DARS2 EPPIN ANTXR2 CCL13 APEX1 CFI ITGB2 CYP3A4 S100A7 BAK1 GAPDH CAMP HDAC6 PARP1 SLC9A3 SERPING1 MTHFR TYMS IL1B MGAT1 TALDO1 HSD17B8 IKBKB PAM
CYP19A1 EP300 TAS1R3 RPSA TNFSF13 IQGAP1 CXCL8 CASP8 RHOA STAT3 CCL22 TNFRSF1A DNAJA3 GEN1 APC PLCG2 TRD GADD45G GGT1 AK4 KCNH2 TXN2 SKP1 PDSS1 SPIN1
MMP14 DEFB1 HMBS NOS3 PSG9 RYR2 MUC2 TNF TXNL4B CXCL14 BAX DEFA4 PGLYRP1 ADM CD46 KMO AHI1 RPS6KA1 CCL18 AGER TGFB1 ID3 KRAS CCL19 SNX9
CCL11 SFPQ AKT1 CAV1 MMP9 SPAG11B DEFB106B ESR1 POSTN FCGR2A RAC1 SLC6A4 CTNNBIP1 C3 FKBP1A REXO2 HRG CDA DMBT1 GUCY1B1 LCN2 ID2 AOX1 NEIL3 NCF4
DEFB104B CCL1 FLT1 CXCL1 TRMT5 TAB3 SLC4A1 KLK3 RIPK3

Gene set: coli
